# mannosyl-oligosaccharide mannosidase activity

Organism: Homo sapiens
Source: Harmonizome dataset GO Molecular Function Annotations 2023
Set type: molecular function
Association: gene-molecular function associations from curated gene annotations
Measurement: association by literature curation

Catalysis of the hydrolysis of the terminal alpha-D-mannose residues in oligo-mannose oligosaccharides. (Gene Ontology, GO_0015924)

Genes (7):
EDEM1, EDEM2, EDEM3, MAN1A1, MAN1A2, MAN1B1, MAN1C1

Link: http://amigo.geneontology.org/amigo/term/GO:0015924
